Organism: Saccharomyces cerevisiae S288C
Source: Gene Ontology annotations
Aspect: cellular component
Evidence codes: IBA biological aspect of ancestor; IDA direct assay; IPI physical interaction

Genes annotated directly (3):
- DBF2 (serine/threonine-protein kinase DBF2): part of, IDA PMID:22573892; IDA PMID:9528782; IPI with MOB1 PMID:9528782; IBA
- MOB1 (Mob1p): part of, IDA PMID:22573892; IDA PMID:9528782; IPI with DBF2 PMID:9528782
- DBF20 (serine/threonine-protein kinase DBF20): part of, IBA

GO term: Sid2-Mob1 complex
A protein complex that contains a protein kinase (Sid2 in S. pombe) and its regulatory subunit (Mob1). The Sid2p-Mob1p kinase complex is a component of the septation initiation network in fission yeast (called the mitotic exit network in S. cerevisiae) and is required for cytokinesis. The analogous complex in S. cerevisiae is called Dbf2p-Mob1p complex.
Identifier: GO:0034973
Synonyms: Dbf2p-Mob1p complex; Sid2-Mob1 kinase complex; Sid2p-Mob1p complex
Parent terms: is a protein-containing complex; part of cytoplasm
